Compound: KU-0063794
Species: Homo sapiens
Database: Probes & Drugs

Targets (8):
- KCNH2 (potassium voltage-gated channel subfamily H member 2): biochemical pActivity 5.08
- MAPKAP1 (MAPK associated protein 1): cellular pActivity 8.0
- MLST8 (MTOR associated protein MLST8): biochemical pActivity 8.0; cellular pActivity 7.09
- MTOR (mechanistic target of rapamycin kinase): inhibitor; biochemical pActivity 8.0; cellular pActivity 7.76
- PIK3CA (phosphatidylinositol-4,5-bisphosphate 3-kinase catalytic subunit alpha): biochemical pActivity 5.05
- PIK3CD (phosphatidylinositol-4,5-bisphosphate 3-kinase catalytic subunit delta): biochemical pActivity 5.28
- RICTOR (RPTOR independent companion of MTOR complex 2): cellular pActivity 8.0
- RPTOR (regulatory associated protein of MTOR complex 1): biochemical pActivity 8.0; cellular pActivity 7.09
